Disease: Charcot-Marie-Tooth disease type 4C
Species: Rattus norvegicus
Database: Rat Genome Database disease ontology annotations
Description: A Charcot-Marie-Tooth disease type 4 that has material basis in homozygous or compound heterozygous mutation in the SH3TC2 gene.
Identifier: DOID:0110183
Synonyms: Charcot-Marie-Tooth disease, demyelinating, autosomal recessive, type 4C; Charcot-Marie-Tooth disease, demyelinating, type 4C; Charcot-Marie-Tooth Neuropathy, type 4C; CMT 4C; CMT4C
Parent terms: is a Charcot-Marie-Tooth disease type 4; is a autosomal recessive disease
Evidence codes: ISO sequence orthology; ISS sequence or structural similarity

Genes annotated directly (1):
- Sh3tc2 (SH3 domain and tetratricopeptide repeats 2): ISO from CTD; ISO from OMIM; ISO from ClinVar PMID:14574644; 1 more
